BL5054 (POLE3)
Homo sapiens, Harmonizome dataset NURSA Protein Complexes

Set type: protein complex
Association: protein-protein complex associations by identification of protein in complex recovered using IP-MS
Measurement: protein complex by immuno-precipitation followed by mass spectrometry

Genes (127):
- ACTG1 (actin gamma 1)
- ACTG2 (actin gamma 2, smooth muscle)
- ANXA2 (annexin A2)
- ARFGAP2 (ARF GTPase activating protein 2)
- ART3 (ADP-ribosyltransferase 3 (inactive))
- ATP6V1H (ATPase H+ transporting V1 subunit H)
- BAZ1A (bromodomain adjacent to zinc finger domain 1A)
- C4B (complement C4B (Chido/Rodgers blood group))
- CAPG (capping actin protein, gelsolin like)
- CCAR2 (cell cycle and apoptosis regulator 2)
- CCT4 (chaperonin containing TCP1 subunit 4)
- CDC42BPA (CDC42 binding protein kinase alpha)
- CHRAC1 (chromatin accessibility complex subunit 1)
- CHTF18 (chromosome transmission fidelity factor 18)
- CLASP1 (cytoplasmic linker associated protein 1)
- CUL2 (cullin 2)
- DCD (dermcidin)
- DDB1 (damage specific DNA binding protein 1)
- DDX17 (DEAD-box helicase 17)
- DDX39A (DExD-box helicase 39A)
- DDX46 (DEAD-box helicase 46)
- DNAH12 (dynein axonemal heavy chain 12)
- DNAL1 (dynein axonemal light chain 1)
- DSCC1 (DNA replication and sister chromatid cohesion 1)
- DSP (desmoplakin)
- EEF1A1 (eukaryotic translation elongation factor 1 alpha 1)
- EEF1A2 (eukaryotic translation elongation factor 1 alpha 2)
- EFTUD2 (elongation factor Tu GTP binding domain containing 2)
- EIF4A2 (eukaryotic translation initiation factor 4A2)
- EIF4G3 (eukaryotic translation initiation factor 4 gamma 3)
- EPRS1 (glutamyl-prolyl-tRNA synthetase 1)
- FHL3 (four and a half LIM domains 3)
- FLYWCH2 (FLYWCH family member 2)
- GATAD2A (GATA zinc finger domain containing 2A)
- GCN1 (GCN1 activator of EIF2AK4)
- GTF2I (general transcription factor IIi)
- GTF2IRD2B (GTF2I repeat domain containing 2B)
- GYS1 (glycogen synthase 1)
- H4C1 (H4 clustered histone 1)
- HCFC1 (host cell factor C1)
- HDLBP (high density lipoprotein binding protein)
- HNRNPU (heterogeneous nuclear ribonucleoprotein U)
- HSP90AA1 (heat shock protein 90 alpha family class A member 1)
- HSP90AB1 (heat shock protein 90 alpha family class B member 1)
- HSPA1B (heat shock protein family A (Hsp70) member 1B)
- HSPA1L (heat shock protein family A (Hsp70) member 1 like)
- HSPA2 (heat shock protein family A (Hsp70) member 2)
- HSPA5 (heat shock protein family A (Hsp70) member 5)
- HSPA6 (heat shock protein family A (Hsp70) member 6)
- HSPA8 (heat shock protein family A (Hsp70) member 8)
- HSPB1 (heat shock protein family B (small) member 1)
- IFT81 (intraflagellar transport 81)
- IGSF3 (immunoglobulin superfamily member 3)
- JUP (junction plakoglobin)
- KAT14 (lysine acetyltransferase 14)
- KAT2A (lysine acetyltransferase 2A)
- KCTD9 (potassium channel tetramerization domain containing 9)
- KIF5C (kinesin family member 5C)
- LMNA (lamin A/C)
- MATR3 (matrin 3)
- MBIP (MAP3K12 binding inhibitory protein 1)
- MSH2 (mutS homolog 2)
- MSH6 (mutS homolog 6)
- MTA2 (metastasis associated 1 family member 2)
- MYBL2 (MYB proto-oncogene like 2)
- MYH9 (myosin heavy chain 9)
- NUCLEOLIN (nucleolin multifunctional protein)
- PARP1 (poly(ADP-ribose) polymerase 1)
- PCBP1 (poly(rC) binding protein 1)
- PCBP2 (poly(rC) binding protein 2)
- PER2 (period circadian regulator 2)
- PFKM (phosphofructokinase, muscle)
- PFKP (phosphofructokinase, platelet)
- PHGDH (phosphoglycerate dehydrogenase)
- PJA2 (praja ring finger ubiquitin ligase 2)
- POLE (DNA polymerase epsilon, catalytic subunit)
- POLE2 (DNA polymerase epsilon 2, accessory subunit)
- POLE3 (DNA polymerase epsilon 3, accessory subunit)
- POLE4 (DNA polymerase epsilon 4, accessory subunit)
- PUF60 (poly(U) binding splicing factor 60)
- RAD50 (RAD50 double strand break repair protein)
- RANBP9 (RAN binding protein 9)
- RFC2 (replication factor C subunit 2)
- RFC3 (replication factor C subunit 3)
- RFC4 (replication factor C subunit 4)
- RFC5 (replication factor C subunit 5)
- RIF1 (replication timing regulatory factor 1)
- RPL11 (ribosomal protein L11)
- RPL13 (ribosomal protein L13)
- RPL26L1 (ribosomal protein L26 like 1)
- RPLP0 (ribosomal protein lateral stalk subunit P0)
- RPLP1 (ribosomal protein lateral stalk subunit P1)
- RPLP2 (ribosomal protein lateral stalk subunit P2)
- RPS18 (ribosomal protein S18)
- RPS25 (ribosomal protein S25)
- RPS6KA4 (ribosomal protein S6 kinase A4)
- RUVBL1 (RuvB like AAA ATPase 1)
- RUVBL2 (RuvB like AAA ATPase 2)
- SEPTIN9 (septin 9)
- SGF29 (SAGA complex associated factor 29)
- SHANK3 (SH3 and multiple ankyrin repeat domains 3)
- SLTM (SAFB like transcription modulator)
- SMARCA4 (SWI/SNF related BAF chromatin remodeling complex subunit ATPase 4)
- SMARCA5 (SNF2 related chromatin remodeling ATPase 5)
- SMARCC2 (SWI/SNF related BAF chromatin remodeling complex subunit C2)
- SMC1A (structural maintenance of chromosomes 1A)
- SNRNP200 (small nuclear ribonucleoprotein U5 subunit 200)
- SNW1 (SNW domain containing 1)
- SRRM2 (serine/arginine repetitive matrix 2)
- TADA2A (transcriptional adaptor 2A)
- TRIP13 (thyroid hormone receptor interactor 13)
- TUBA1C (tubulin alpha 1c)
- TUBA3E (tubulin alpha 3e)
- TUBA4A (tubulin alpha 4a)
- TUBB (tubulin beta class I)
- TUBB2A (tubulin beta 2A class IIa)
- TUBB4B (tubulin beta 4B class IVb)
- TUBB6 (tubulin beta 6 class V)
- TUBB7P (tubulin beta 7 pseudogene)
- TXN (thioredoxin)
- UBA52 (ubiquitin A-52 residue ribosomal protein fusion product 1)
- VIM (vimentin)
- WDR5 (WD repeat domain 5)
- XRCC5 (X-ray repair cross complementing 5)
- YEATS2 (YEATS domain containing 2)
- YWHAG (tyrosine 3-monooxygenase/tryptophan 5-monooxygenase activation protein gamma)
- ZZZ3 (zinc finger ZZ-type containing 3)
